# thymine transport

Organism: Gallus gallus
Source: Gene Ontology annotations
Aspect: biological process
Evidence codes: IEA electronic annotation

The directed movement of thymine, 5-methyluracil, into, out of or within a cell, or between cells, by means of some agent such as a transporter or pore.

Genes annotated directly (1):
- SLC29A1 (solute carrier family 29 member 1): involved in, IEA

Identifier: GO:0035364
Synonyms: 5-methyluracil transport; thymine transmembrane transport
Parent terms: is a pyrimidine nucleobase transport
